Organism: Homo sapiens
Source: Biocyc, Enrichment Map gene sets

Genes (1):
- HDC (histidine decarboxylase)

Pathway: histamine biosynthesis
Identifier: PWY-6173
